Organism: Homo sapiens
Source: ChEA3, Enrichr query co-occurrence library
Content: the 300 genes that most often appear with the factor in gene lists submitted for enrichment analysis

Co-occurring genes (297):
LRIG1, EGR1, AHSA2P, FANCA, DMTF1, LUC7L3, AURKB, MCM2, COLEC11, BHLHE40, NCOA3, ITM2C, CSAD, CCDC14, POLR1G, HNRNPU, HELLS, PABPC1L, PNISR, DDR2, RSRP1, NKTR, PDPK1, ATM, XRCC2,
CENATAC, HOOK2, SMC4, PILRB, BRCA1, SMIM29, KLHL24, DDIT4, PAXBP1, OGT, CHEK2, WSB1, LENG8, GNPDA1, KHDC4, N4BP2L2, LCOR, PXDN, SRCAP, LMNB1, SERPINB8, CCNL2, CTDSP2, FOS, MCM4,
MDM4, ANKRD36, ABCC5, CCNE2, PKN1, GOLGA8A, MYBL2, PIF1, IER3, CCNB1, RNF213, CFLAR, LUC7L, BARD1, MCM7, EZH2, GDF15, PIGU, ATG16L2, ANKRD10, PNN, ZNF83, DDOST, LDLR, OGA,
BIRC3, ARID5B, NFKBIZ, RBM39, HJURP, TTC14, MXD1, SUGP2, MYC, XPO1, POLR1B, ARGLU1, RBM6, PLPPR3, CHD6, ABCA1, HNRNPA2B1, CAPRIN2, FANCI, ZNF692, CDK13, CD44, CDC20, PLK1, FANCL,
PGF, ABCB1, ENOSF1, ZKSCAN1, UBE2T, PRKCSH, BRCA2, VMP1, H2AC6, KIF20A, ZNF700, DDIT3, SKA3, GADD45B, KNL1, TXNIP, ID3, CPAP, ASPH, ZNF514, CREBRF, RBM5, FASN, NAPSA, HOOK3,
ZNF655, TAF1C, CDKN1A, POPDC1, UPP1, GSAP, RBM33, RRM2, MND1, HOOK1, LRP8, HP1BP3, WDHD1, TRIM52, SOAT2, NEAT1, IVNS1ABP, TIA1, NAMPT, BRD8, MKI67, HBP1, KLF6, CCDC66, MALAT1,
SEMA4D, ATF3, AURKA, RAD51C, ZNF767P, MCM10, H2AX, TPM1, DNHD1, CENPF, ASPM, ZMYND8, ZFC3H1, EME1, KIF11, KIF20B, MCM6, TSC1, DIDO1, PRPF38B, HMGCS1, PTP4A3, INSIG1, CLK4, DUSP5,
CDCA5, FMNL3, RNPC3, JUN, TNFRSF25, ESCO2, TROAP, DUSP12, PMAIP1, ZNF608, JUNB, MDN1, FANCD2, DHX8, FADS1, IFI6, TMT1A, EPRS1, FNBP4, MELTF, MAT2A, VAMP1, IRF2BP2, RBM25, ZNF33B,
AHNAK, NUSAP1, TNFSF10, RAD54B, HIPK2, GINS4, TSC22D3, FAM193B, ANKRD12, IFIT3, NR3C1, PMEPA1, SYNE2, NFATC2IP, CSTF3, BCL2L11, CENPE, NCAPG, MLF2, VCAN, ZFHX3, TRAIP, AKAP12, JMJD1C, CITED2,
CDK5RAP3, NBPF1, PSMC3IP, TRIM56, GLS2, VSIG2, STIL, FBF1, MEPCE, RFC3, ASNS, SOCS2, NLRP4, METTL3, SKP2, PTK2, RUNX1, NEDD4L, E2F2, CIRBP, MRNIP, EFNA2, CDT1, FLNB, PTBP2,
CDK6, CHD2, PHIP, ADAT2, RFC4, VEGFA, CEP55, ZNF107, ZNF266, DHX15, TIMP2, PPP1R15A, STAT1, PDE4DIP, SRSF11, FZD9, PRC1, CREBZF, CHD9, ORC6, INTS6L, AFF4, ARRDC3, DDX17, NR4A2,
RBM47, KNTC1, CUX1, SRRT, PRDM1, HMMR, ID2, WDR90, SLC26A2, TICRR, FRMD4A, IFIH1, OAS3, SYTL2, MRPS12, GATD1, FGFR1, NBEAL2, SCAF11, BRWD1, EME2, ZNF248

Transcription factor: ZNF789 (zinc finger protein 789)
